Organism: Homo sapiens
Source: Harmonizome dataset GO Biological Process Annotations 2023
Set type: biological process
Association: gene-biological process associations from curated gene annotations
Measurement: association by literature curation

Genes (21):
- ALOXE3 (arachidonate epidermal lipoxygenase 3)
- CCL2 (C-C motif chemokine ligand 2)
- CCR2 (C-C motif chemokine receptor 2)
- CHRNA4 (cholinergic receptor nicotinic alpha 4 subunit)
- CHRNB2 (cholinergic receptor nicotinic beta 2 subunit)
- KCNA2 (potassium voltage-gated channel subfamily A member 2)
- KCNK4 (potassium two pore domain channel subfamily K member 4)
- MME (membrane metalloendopeptidase)
- MRGPRX2 (MAS related GPR family member X2)
- NIPSNAP1 (nipsnap homolog 1)
- OPRK1 (opioid receptor kappa 1)
- OPRL1 (opioid related nociceptin receptor 1)
- OPRM1 (opioid receptor mu 1)
- P2RX4 (purinergic receptor P2X 4)
- P2RX7 (purinergic receptor P2X 7)
- PRDM12 (PR/SET domain 12)
- PROK2 (prokineticin 2)
- PTGES (prostaglandin E synthase)
- RETREG1 (reticulophagy regulator 1)
- SCN9A (sodium voltage-gated channel alpha subunit 9)
- TRPA1 (transient receptor potential cation channel subfamily A member 1)

Set: sensory perception of pain
The series of events required for an organism to receive a painful stimulus, convert it to a molecular signal, and recognize and characterize the signal. Pain is medically defined as the physical sensation of discomfort or distress caused by injury or illness, so can hence be described as a harmful stimulus which signals current (or impending) tissue damage. Pain may come from extremes of temperature, mechanical damage, electricity or from noxious chemical substances. This is a neurological process. (Gene Ontology, GO_0019233)
Link: http://amigo.geneontology.org/amigo/term/GO_0019233
